Organism: Xenopus tropicalis
Source: Gene Ontology annotations
Aspect: biological process
Evidence codes: IBA biological aspect of ancestor; IEA electronic annotation

Genes annotated directly (1):
- bud23 (BUD23, rRNA methyltransferase and ribosome maturation factor): acts upstream of or within, IEA | involved in, IBA

GO term: rRNA (guanine-N7)-methylation
The addition of a methyl group to the N7 atom in the base portion of a guanine nucleotide residue in an rRNA molecule.
Identifier: GO:0070476
Parent terms: is a RNA (guanine-N7)-methylation; is a rRNA base methylation
